# ergosterol biosynthetic process (GO:0006696)

Organism: Drosophila melanogaster
Source: FlyEnrichr library GO Biological Process GeneRIF Predicted zscore
Set type: genes predicted for the term from their co-expression with genes already linked to it

Genes (110):
Pka-C1, lap, wit, ninaB, Amph, ths, eys, Aplip1, Cadps, unc-13, Nep3, ninaE, CarT, Syn, repo, tim, Pph13, Fbxl4, Gpdh1, chp, Arr2, tsl, Rbp, Tob, pHCl-1,
nSyb, cpx, Nep4, Iris, CASK, brp, 5-HT2B, Cow, gzl, Irk2, norpA, Actbeta, cry, Lar, Ggamma1, Rh5, Pur-alpha, t, Plc21C, Galphaq, Nf1, Alk, anchor, Lrp4, Desat1,
futsch, apolpp, stmA, Lgr1, Oda, inaD, dsb, bdl, Tusp, Syt4, Sik2, Culd, Ace, Cds, Nrx-1, rdgB, Pdp1, Hs3st-A, Dif, nwk, trp, rut, Pkn, per, Pdh,
Shal, eas, Snap25, SPE, Nlg2, Apoltp, stops, ACC, dlg1, Syt1, Schip1, Pde6, bchs, nec, CaMKII, shi, Rab3, ninaC, Octalpha2R, pan, Mob2, tau, slgA, rg, comt,
LpR1, List, Lpin, unc-104, Appl, Rh7, Dap160, lqf, Oamb, Wdr62
